# morphogenesis of a branching epithelium

Organism: Macaca mulatta
Source: Gene Ontology annotations
Aspect: biological process
Evidence codes: IEA electronic annotation; ISS sequence or structural similarity

The process in which the anatomical structures of a branched epithelium are generated and organized.

Genes annotated directly (2):
- BTBD7 (BTB domain containing 7): involved in, IEA
- SOX9 (SRY-box transcription factor 9): involved in, ISS

Further genes annotated to more specific terms (35):
- BMP4 (bone morphogenetic protein 4)
- COL4A1 (collagen type IV alpha 1 chain)
- CSMD1 (CUB and Sushi multiple domains 1)
- CTSH (cathepsin H)
- CTSZ (cathepsin Z)
- DLL4 (delta like canonical Notch ligand 4)
- EDNRA (endothelin receptor type A)
- ENG (endoglin)
- EPHA2 (EPH receptor A2)
- F7HJH1
- FGF1 (fibroblast growth factor 1)
- FGF10 (fibroblast growth factor 10)
- FGF2 (fibroblast growth factor 2)
- FOXD1 (forkhead box D1)
- GDF2 (growth differentiation factor 2)
- HS3ST3A1 (heparan sulfate-glucosamine 3-sulfotransferase 3A1)
- LHX1 (LIM homeobox 1)
- LOC114673061
- MET (MET proto-oncogene, receptor tyrosine kinase)
- MKS1 (MKS transition zone complex subunit 1)
- NKX2-1 (NK2 homeobox 1)
- NKX3-1 (NK3 homeobox 1)
- NRARP (NOTCH regulated ankyrin repeat protein)
- PAK1 (p21 (RAC1) activated kinase 1)
- PAX2 (paired box 2)
- PAX8 (paired box 8)
- PKD1 (polycystin 1, transient receptor potential channel interacting)
- PKD2 (polycystin 2, transient receptor potential cation channel)
- SEMA3E (semaphorin 3E)
- SFRP2 (secreted frizzled related protein 2)
- SLIT2 (slit guidance ligand 2)
- TBX2 (T-box transcription factor 2)
- TIE1 (tyrosine kinase with immunoglobulin like and EGF like domains 1)
- VEGFA (vascular endothelial growth factor A)
- WT1 (WT1 transcription factor)

Identifier: GO:0061138
Parent terms: is a morphogenesis of a branching structure; is a morphogenesis of an epithelium
Child terms with annotated genes: branching morphogenesis of an epithelial tube (36); branching involved in prostate gland morphogenesis (1); dichotomous subdivision of an epithelial terminal unit (2); branch elongation of an epithelium (2)
